Organism: Homo sapiens
Source: Enrichr library Virus-Host PPI P-HIPSTer 2020
Set type: human proteins that interact, or are predicted to interact, with a virus or viral protein
Resource: http://phipster.org/

Genes (59):
- CBL (Cbl proto-oncogene)
- SPTAN1 (spectrin alpha, non-erythrocytic 1)
- ACTN2 (actinin alpha 2)
- DYNC1H1 (dynein cytoplasmic 1 heavy chain 1)
- YWHAE (tyrosine 3-monooxygenase/tryptophan 5-monooxygenase activation protein epsilon)
- HGS (hepatocyte growth factor-regulated tyrosine kinase substrate)
- HSCB (HscB mitochondrial iron-sulfur cluster cochaperone)
- IL12B (interleukin 12B)
- EP300 (EP300 lysine acetyltransferase)
- UBC (ubiquitin C)
- OR10J1 (olfactory receptor family 10 subfamily J member 1)
- GRK2 (G protein-coupled receptor kinase 2)
- STAT1 (signal transducer and activator of transcription 1)
- UBD (ubiquitin like modifier D)
- PLS3 (plastin 3)
- COQ7 (coenzyme Q7, hydroxylase)
- YWHAB (tyrosine 3-monooxygenase/tryptophan 5-monooxygenase activation protein beta)
- YWHAG (tyrosine 3-monooxygenase/tryptophan 5-monooxygenase activation protein gamma)
- HMOX2 (heme oxygenase 2)
- YWHAQ (tyrosine 3-monooxygenase/tryptophan 5-monooxygenase activation protein theta)
- PIK3R2 (phosphoinositide-3-kinase regulatory subunit 2)
- PIK3R1 (phosphoinositide-3-kinase regulatory subunit 1)
- SPTA1 (spectrin alpha, erythrocytic 1)
- MARVELD2 (MARVEL domain containing 2)
- FCHSD1 (FCH and double SH3 domains 1)
- TERF2 (telomeric repeat binding factor 2)
- USF3 (upstream transcription factor family member 3)
- TERF1 (telomeric repeat binding factor 1)
- ATM (ATM serine/threonine kinase)
- STX6 (syntaxin 6)
- SPTBN1 (spectrin beta, non-erythrocytic 1)
- APC (APC regulator of Wnt signaling pathway)
- EFS (embryonal Fyn-associated substrate)
- IGSF8 (immunoglobulin superfamily member 8)
- YWHAZ (tyrosine 3-monooxygenase/tryptophan 5-monooxygenase activation protein zeta)
- STX10 (syntaxin 10)
- DST (dystonin)
- UCHL5 (ubiquitin C-terminal hydrolase L5)
- PIK3R3 (phosphoinositide-3-kinase regulatory subunit 3)
- FGG (fibrinogen gamma chain)
- KIAA1755 (KIAA1755)
- HSPA4 (heat shock protein family A (Hsp70) member 4)
- APOA4 (apolipoprotein A4)
- ESR1 (estrogen receptor 1)
- CUL1 (cullin 1)
- SNX6 (sorting nexin 6)
- SRC (SRC proto-oncogene, non-receptor tyrosine kinase)
- DSP (desmoplakin)
- CDK2 (cyclin dependent kinase 2)
- RAD23B (RAD23 nucleotide excision repair protein B)
- APP (amyloid beta precursor protein)
- DNM1 (dynamin 1)
- VARS1 (valyl-tRNA synthetase 1)
- BRCA1 (BRCA1 DNA repair associated)
- SFN (stratifin)
- YWHAH (tyrosine 3-monooxygenase/tryptophan 5-monooxygenase activation protein eta)
- GRB2 (growth factor receptor bound protein 2)
- STAT3 (signal transducer and activator of transcription 3)
- BAG3 (BAG cochaperone 3)

Set: Human T-cell lymphotropic virus type 2b env
